# ipratropium

Organism: Homo sapiens
Source: DSigDB
Evidence: ChEMBL activity

Targets (4):
- CYP1A2 (cytochrome P450 family 1 subfamily A member 2)
- CYP2C9 (cytochrome P450 family 2 subfamily C member 9)
- CYP2D6 (cytochrome P450 family 2 subfamily D member 6 (gene/pseudogene))
- CYP3A4 (cytochrome P450 family 3 subfamily A member 4)
